# Lman1

Organism: Mus musculus
Source: miEAA, miRTarBase mature

microRNAs (2):
mmu-miR-19b-3p, mmu-miR-26a-5p
